Organism: Homo sapiens
Source: DISEASES (Jensen lab), knowledge channel; confidence from 1 to 5

Genes annotated directly (1):
- GNPTAB: confidence 5, MedlinePlus

Term: mucolipidosis III alpha/beta
A mucolipidosis that has material basis in mutation in the gene encoding the alpha/beta-subunits precursor gene of GLcNAc-phosphotransferase.
Identifier: DOID:0080071
Synonyms: ML III; ML IIIA; ML III alpha/beta; mucolipidosis III; mucolipidosis IIIA; mucolipidosis type 3 A
Parent terms: is a autosomal recessive disease; is a mucolipidosis; is a glycoproteinosis
